# pectoral fin field

Organism: Danio rerio
Source: Alliance of Genome Resources curated wild-type expression
Aspect: zebrafish anatomy

Embryonic region that develops into the pectoral fin bud.

Genes expressed here (33):
- aldh1a2 (aldehyde dehydrogenase 1 family, member A2): (Segmentation:14-19 somites, RNA in situ) PMID:22619390; (Pharyngula:Prim-5, RNA in situ) PMID:22619390; 2 more
- bmp2a (bone morphogenetic protein 2a): (Pharyngula:Prim-5, RNA in situ) PMID:10976049
- dhrs3a (dehydrogenase/reductase 3a): (Segmentation:20-25 somites, RNA in situ) PMID:22619390; (Segmentation:10-13 somites, RNA in situ) PMID:22619390; 1 more
- dlx2a (distal-less homeobox 2a): (Pharyngula:Prim-5, RNA in situ) PMID:10976049
- dlx5a (distal-less homeobox 5a): (Pharyngula:Prim-5, RNA in situ) PMID:24858471
- etv5b (ETS variant transcription factor 5b): (Segmentation:20-25 somites, RNA in situ) PMID:16790478
- fgf10a (fibroblast growth factor 10a): (Pharyngula:Prim-5, RNA in situ) PMID:20950450; (Segmentation:20-25 somites, RNA in situ) PMID:22619390; 2 more
- fgf24 (fibroblast growth factor 24): (Segmentation:20-25 somites, RNA in situ) PMID:21787766; (Segmentation:20-25 somites, RNA in situ) PMID:16790478; 7 more
- fgfr2 (fibroblast growth factor receptor 2): (Pharyngula:Prim-5, RNA in situ) PMID:20950450
- hand2 (heart and neural crest derivatives expressed 2): (Segmentation:20-25 somites, RNA in situ) PMID:18284698; (Segmentation:20-25 somites, RNA in situ) PMID:22619390; 5 more
- hoxa11b (homeobox A11b): (Pharyngula:Prim-5, RNA in situ) PMID:10976049
- hoxa13b (homeobox A13b): (Pharyngula:Prim-5, RNA in situ) PMID:10976049
- hoxa9b (homeobox A9b): (Pharyngula:Prim-5, RNA in situ) PMID:10976049
- hoxb5b (homeobox B5b): (Segmentation:10-13 somites, RNA in situ) PMID:22619390; (Segmentation:20-25 somites, RNA in situ) PMID:22619390; 1 more
- hoxc6a (homeobox C6a): (Segmentation:20-25 somites, RNA in situ) PMID:21787766
- hoxd10a (homeobox D10a): (Pharyngula:Prim-5, RNA in situ) PMID:10976049
- hoxd11a (homeobox D11a): (Pharyngula:Prim-5, RNA in situ) PMID:10976049
- hoxd12a (homeobox D12a): (Pharyngula:Prim-5, RNA in situ) PMID:10976049
- hoxd4a (homeobox D4a): (Pharyngula:Prim-5, RNA in situ) PMID:23554940
- lbx1a (ladybird homeobox 1a): (Segmentation:14-19 somites, RNA in situ) PMID:19216761; (Segmentation:20-25 somites, RNA in situ) PMID:21787766; 1 more
- meis3 (myeloid ecotropic viral integration site 3): (Segmentation:20-25 somites, RNA in situ) PMID:22619390
- pdlim7 (PDZ and LIM domain 7): (Segmentation:14-19 somites, RNA in situ) PMID:19895804; (Segmentation:14-19 somites, RNA in situ) PMID:20950450
- prdm1a (PR domain containing 1a, with ZNF domain): (Pharyngula:Prim-5, RNA in situ) PMID:18284698; (Segmentation:14-19 somites, RNA in situ) PMID:16790478; 2 more
- prrx1a (paired related homeobox 1a): (Segmentation:20-25 somites, RNA in situ) PMID:21674688
- prrx1b (paired related homeobox 1b): (Segmentation:20-25 somites, RNA in situ) PMID:21674688; (Segmentation:14-19 somites, RNA in situ) PMID:21674688
- sox9b (SRY-box transcription factor 9b): (Pharyngula:Prim-5, RNA in situ) PMID:19834066; (Segmentation:20-25 somites, RNA in situ) PMID:19834066; 2 more
- spry1 (sprouty homolog 1, antagonist of FGF signaling (Drosophila)): (Segmentation:26+ somites, RNA in situ) PMID:18729221
- tbx2b (T-box transcription factor 2b): (Segmentation:26+ somites, RNA in situ) PMID:10331981; (Segmentation:26+ somites, RNA in situ) PMID:10664151
- tbx5a (T-box transcription factor 5a): (Segmentation:26+ somites, RNA in situ) PMID:10664151; (Segmentation:20-25 somites, RNA in situ) PMID:16790478; 30 more
- twist1a (twist family bHLH transcription factor 1a): (Segmentation:20-25 somites, RNA in situ) PMID:17685477
- twist1b (twist family bHLH transcription factor 1b): (Pharyngula:Prim-5, RNA in situ) PMID:17685477
- twist3 (twist3): (Segmentation:20-25 somites, RNA in situ) PMID:17567594; (Segmentation:20-25 somites, RNA in situ) PMID:17685477; 1 more
- wnt2ba (wingless-type MMTV integration site family, member 2Ba): (Segmentation:20-25 somites, RNA in situ) PMID:18284698; (Segmentation:26+ somites, RNA in situ) PMID:12399308; 1 more

Identifier: ZFA:0001453
Synonyms: pectoral fin fields
Parent terms: is a anatomical entity; is a embryonic structure; part of posterior lateral plate mesoderm
